GO term: zymogen granule membrane
Species: Canis lupus familiaris
Database: Gene Ontology annotations
Description: The lipid bilayer surrounding a zymogen granule.
Identifier: GO:0042589
Parent terms: is a secretory granule membrane; part of zymogen granule
Aspect: cellular component
Evidence codes: EXP inferred from experiment; IDA direct assay; IEA electronic annotation

Genes annotated directly (2):
- ANXA4 (annexin A4): located in, EXP PMID:12020832; IEA
- GP2 (glycoprotein 2): located in, IDA PMID:2011597; IEA

Genes annotated directly: located in, IEA (7):
- CUZD1 (CUB and zona pellucida like domains 1)
- SCAMP1 (secretory carrier membrane protein 1)
- SLC30A2 (solute carrier family 30 member 2)
- STXBP2 (syntaxin binding protein 2)
- SYCN (syncollin)
- TMED10 (transmembrane p24 trafficking protein 10)
- VAMP8 (vesicle associated membrane protein 8)
